endocardial cushion formation
Homo sapiens, Gene Ontology annotations

The developmental process pertaining to the initial formation of an endocardial cushion. The endocardial cushion is a specialized region of mesenchymal cells that will give rise to the heart septa and valves.

Identifier: GO:0003272
Parent terms: is a anatomical structure formation involved in morphogenesis; part of endocardial cushion morphogenesis
Child terms with annotated genes: epithelial to mesenchymal transition involved in endocardial cushion formation (9); cell migration involved in endocardial cushion formation (3)
Aspect: biological process
Evidence codes: IEA electronic annotation; IMP mutant phenotype; ISS sequence or structural similarity

Genes annotated directly (6):
- ROBO2 (roundabout guidance receptor 2): involved in, ISS (part of aortic valve morphogenesis)
- TBX2 (T-box transcription factor 2): involved in, IMP PMID:22130515; IEA
- TBX3 (T-box transcription factor 3): involved in, IMP PMID:22130515; IEA
- BMPR1A (bone morphogenetic protein receptor type 1A): involved in, ISS
- ROBO1 (roundabout guidance receptor 1): involved in, ISS (part of aortic valve morphogenesis)
- NOG (noggin): involved in, ISS (occurs in outflow tract; occurs in atrioventricular canal); IEA

Genes annotated directly: involved in, ISS; IEA (6):
ACVR1 APLNR BMP2 BMP5 BMP7 TBX20

Further genes annotated to more specific terms (10):
DCHS1, ENG, FGF8, HEY2, HEYL, NOTCH1, RBPJ, SMAD4, SNAI1, SNAI2
